Organism: Xenopus tropicalis
Source: Gene Ontology annotations
Aspect: molecular function
Evidence codes: IBA biological aspect of ancestor; IEA electronic annotation

Genes annotated directly (4):
- mettl1 (methyltransferase 1, tRNA methylguanosine): enables, IEA
- samd8 (sterile alpha motif domain containing 8): enables, IBA
- sgms1: enables, IEA; IBA
- sgms2: enables, IEA; IBA

GO term: sphingomyelin synthase activity
Catalysis of the reaction: 1,2-diacyl-sn-glycero-3-phosphocholine + ceramide = 1,2-diacyl-sn-glycerol + sphingomyelin.
Identifier: GO:0033188
Parent terms: is a phosphotransferase activity, for other substituted phosphate groups
